Panel: Wilms Tumour
Species: Homo sapiens
Database: PanelApp Australia gene panels (green: diagnostic grade; amber: borderline; red: low evidence)
Description: This panel contains genes associated with Wilms tumour. Further information on the testing criteria for Wilms tumour can be found at eviQ: https://www.eviq.org.au/cancer-genetics/paediatric/genetic-testing-using-cancer-gene-panels/3703-wilms-tumour-panel-testing Only ‘Green’ genes should be tested and analysed for clinical testing, as they have sufficient peer-reviewed published evidence of association with Wilms tumour and are clinically actionable for diagnostic and/or predictive genetic testing. Ensure testing includes copy number variant (CNV) analysis, as CNVs contribute to a clinically significant proportion of pathogenic variants associated with familial risk of cancer. Where Beckwith-Wiedemann Syndrome (BWS) is suspected it is more appropriate to start with methylation studies of 11p15 BWS region in blood and tissue. This panel has been compared against the Genomics England PanelApp and aligned with any assessments by ClinGen. This panel has been developed under the guidance of experts in cancer genetics (Dr Helen Mar Fan and Dr Nicola Poplawski).
Parent terms: is a Cancer Predisposition

Genes on the panel (22):
- FBXW7 (F-box and WD repeat domain containing 7): amber, (monoallelic; Wilms tumor, MONDO:0006058; Wilms tumour, no MIM#)
- ASXL1 (ASXL transcriptional regulator 1): red, (monoallelic; Wilms tumor, MONDO:0006058; Bohring-Opitz syndrome, MONDO:0011510)
- CTCF (CCCTC-binding factor): red, (monoallelic; Wilms tumor, MONDO:0006058; Intellectual developmental disorder, autosomal dominant 21, MIM#615502)
- DIS3L2 (DIS3 like 3'-5' exoribonuclease 2): green, (biallelic; Wilms tumor, MONDO:0006058; Perlman syndrome, MONDO:0009965)
- TRIM37 (tripartite motif containing 37): green, (biallelic; Wilms tumor, MONDO:0006058; Mulibrey nanism, MONDO:0009664)
- BRCA2 (BRCA2 DNA repair associated): green, (biallelic; Wilms tumor, MONDO:0006058; Fanconi anemia complementation group D1,MONDO:0011584)
- BUB1B (BUB1 mitotic checkpoint serine/threonine kinase B): green, (biallelic; Wilms tumor, MONDO:0006058; Mosaic variegated aneuploidy syndrome 1, MONDO:0009759)
- CDC73 (cell division cycle 73): red, (monoallelic; Wilms tumor, MONDO:0006058; Hyperparathyroidism 2 with jaw tumors, MONDO:0007768)
- BLM (BLM RecQ like helicase): green, (biallelic; Wilms tumor, MONDO:0006058; Bloom syndrome, MONDO:0008876)
- CTR9 (CTR9 component of Paf1/RNA polymerase II complex): green, (monoallelic; Wilms tumor, MONDO:0006058; Wilms tumor predisposition, no MIM#) PMID:25099282 PMID:39293508
- REST (RE1 silencing transcription factor): green, (monoallelic; Wilms tumor, MONDO:0006058; Wilms tumor 6, MONDO:0014779)
- TRIM28 (tripartite motif containing 28): green, (monoallelic; Wilms tumor 7, MIM# 621332)
- AMER1 (APC membrane recruitment protein 1): red, (x-linked; Wilms tumor, MONDO:0006058; Osteopathia striata with cranial sclerosis, MONDO:0010310)
- DICER1 (dicer 1, ribonuclease III): amber, (monoallelic; Wilms tumor, MONDO:0006058; DICER1-related tumor predisposition, MONDO:0100216)
- WT1 (WT1 transcription factor): green, (monoallelic; Wilms tumor, MONDO:0006058; Wilms tumor 1, MONDO:0008679)
- GPC3 (glypican 3): green, (x-linked; Wilms tumor, MONDO:0006058; Simpson-Golabi-Behmel syndrome type 1, MONDO:0020602)
- PIK3CA (phosphatidylinositol-4,5-bisphosphate 3-kinase catalytic subunit alpha): red, (monoallelic; Wilms tumor, MONDO:0006058; PIK3CA-related overgrowth spectrum, MONDO:1040002)
- NYNRIN (NYN domain and retroviral integrase containing): amber, (biallelic; Wilms tumor, MONDO:0006058; Wilms tumour, no MIM#)
- CDKN1C (cyclin dependent kinase inhibitor 1C): green, (monoallelic; Wilms tumor, MONDO:0006058; Beckwith-Wiedemann syndrome due to CDKN1C mutation, MONDO:0016476)
- TP53 (tumor protein p53): red, (monoallelic; Wilms tumor, MONDO:0006058; Li-Fraumeni syndrome, MONDO:0018875)
- PALB2 (partner and localizer of BRCA2): green, (biallelic; Wilms tumor, MONDO:0006058; Fanconi anemia complementation group N, MONDO:0012565)
- TRIP13 (thyroid hormone receptor interactor 13): green, (biallelic; Wilms tumor, MONDO:0006058; Mosaic variegated aneuploidy syndrome 3, MONDO:0054736)
